GO term: negative regulation of BMP signaling pathway
Species: Canis lupus familiaris
Database: Gene Ontology annotations
Description: Any process that stops, prevents, or reduces the frequency, rate or extent of the BMP signaling pathway.
Identifier: GO:0030514
Synonyms: down regulation of BMP signaling pathway; down-regulation of BMP signaling pathway; downregulation of BMP signaling pathway; negative regulation of BMP signalling pathway; negative regulation of bone morphogenetic protein signaling pathway; negative regulation of bone morphogenetic protein signalling pathway
Parent terms: is a regulation of BMP signaling pathway; is a negative regulation of transmembrane receptor protein serine/threonine kinase signaling pathway; is a negative regulation of cellular response to growth factor stimulus
Regulates: negatively regulates BMP signaling pathway
Aspect: biological process
Evidence codes: IBA biological aspect of ancestor; IEA electronic annotation

Genes annotated directly (1):
- NOG (noggin): involved in, IEA; IBA

Genes annotated directly: involved in, IEA (26):
CER1, CHRDL1, DAND5, DLX1, ERFE, FBN1, FSTL3, GDF3, GPR155, GREM1, HIPK2, HTRA3, LEMD2, LEMD3, NBL1, NOTCH1, SMAD6, SMAD7, SORL1, SPART, TMEM53, TNFAIP6, TRIM33, VWC2, VWC2L,
WNT1

Genes annotated directly: involved in, IBA; IEA (10):
CHRD, CHRDL2, LOC102152602, SKI, SKIL, SKOR1, SKOR2, SMURF1, SMURF2, SOST
